# Human cosavirus E 2C

Organism: Homo sapiens
Source: Enrichr library Virus-Host PPI P-HIPSTer 2020
Set type: human proteins that interact, or are predicted to interact, with a virus or viral protein
Resource: http://phipster.org/

Genes (33):
- ANK2 (ankyrin 2)
- APP (amyloid beta precursor protein)
- ATAD1 (ATPase family AAA domain containing 1)
- ATM (ATM serine/threonine kinase)
- BRCA1 (BRCA1 DNA repair associated)
- CDKN2A (cyclin dependent kinase inhibitor 2A)
- FN1 (fibronectin 1)
- GRB2 (growth factor receptor bound protein 2)
- ILK (integrin linked kinase)
- NFKB1 (nuclear factor kappa B subunit 1)
- NOTCH1 (notch receptor 1)
- OSBPL1A (oxysterol binding protein like 1A)
- PKM (pyruvate kinase M1/2)
- PSMC1 (proteasome 26S subunit, ATPase 1)
- RAD23B (RAD23 nucleotide excision repair protein B)
- SFN (stratifin)
- SPG7 (SPG7 matrix AAA peptidase subunit, paraplegin)
- SRC (SRC proto-oncogene, non-receptor tyrosine kinase)
- STAT1 (signal transducer and activator of transcription 1)
- STAT3 (signal transducer and activator of transcription 3)
- TAP2 (transporter 2, ATP binding cassette subfamily B member)
- TERF1 (telomeric repeat binding factor 1)
- TERF2 (telomeric repeat binding factor 2)
- TK1 (thymidine kinase 1)
- UBC (ubiquitin C)
- UBD (ubiquitin like modifier D)
- VCP (valosin containing protein)
- YWHAB (tyrosine 3-monooxygenase/tryptophan 5-monooxygenase activation protein beta)
- YWHAE (tyrosine 3-monooxygenase/tryptophan 5-monooxygenase activation protein epsilon)
- YWHAG (tyrosine 3-monooxygenase/tryptophan 5-monooxygenase activation protein gamma)
- YWHAH (tyrosine 3-monooxygenase/tryptophan 5-monooxygenase activation protein eta)
- YWHAQ (tyrosine 3-monooxygenase/tryptophan 5-monooxygenase activation protein theta)
- YWHAZ (tyrosine 3-monooxygenase/tryptophan 5-monooxygenase activation protein zeta)
